FOXL2 (forkhead box L2)
Homo sapiens, ChEA3 tissue library, all tissues

Content: genes co-expressed with the factor in samples of this tissue

Co-expressed genes (300):
INHBB IHH INHA DHH SLC47A1 HSPG2 UBXN8 AMH LMBR1L FSHR ISM1 ELK1 IFNL4 SLC4A2 EMILIN3 NR5A1 SCARB1 CHST1 HS6ST1 RBP1 DAG1 PPP1R37 RIMS4 C11orf96 GDF7
HTRA1 CTD-2062F14.2 ITGB4 VSTM4 GATA4 GREB1 PNCK B3GNT6 PRAME TLL2 SERPINH1 LRP5 CH507-42P11.8 ZBED10P RHOXF2 SAGE1 ABCB10P4 SLC7A5 ABL1 RAB11FIP5 MEGF6 PRKAR2B PHEX ITGB5 VASN
IBA57 TAFA3 NUBPL KIRREL1 SERPINE2 PASD1 CES3 FSCN1 SPINK8 PPARG PAX1 PRRT1 ST3GAL4 ALDH1A2 LAMA5 FAM110C NR4A1 PAGE1 SYT12 TWIST2 GAGE1 AMHR2 CPED1 PHF19 SOWAHC
ZBTB45P1 HSD17B1 AURKAP1 ADAMTS14 PPP1R13L ALX3 LAMB2 FDXR VARS1 TLL1 FKBP10 MEX3B CHPF PTPN23 PIEZO1 FEM1A ARIH2OS CTAG2 LIMS2 DHCR24 ATF6 DHCR7 LONP1 RP5-928E24.4 CIZ1
FGFRL1 CHST3 GPC1 RPL19P18 TTL GABRE USP35 ZC3H7B SRGAP1 ZNF275 TRAM2 MRGPRF FSTL3 TOR4A SSX1 HS2ST1 ACTN4 BCAR1 AC092641.2 HSD3B2 GANAB SUN1 NUP214 MRC2 TIMP2
CYP19A1 CT55 CT45A10 MARVELD1 MST1L SYDE1 KCNH2 RPL23AP36 SRPX GS1-600G8.4 RP11-329N22.2 FHL2 TSSK5P ADAMTSL4 URB1 PLOD1 EFEMP2 SPRR2F RP11-484L7.1 PPIL2 NCOR2 NECTIN1 ZNF311 EHD2 VCL
HK1 RASIP1 YAP1 OBSL1 PTBP1 SLC39A7 XKR3 FRMD8 MYL9 DSCR4 RHOXF1 INTS1 LTBP3 ANKRD52 PLCD3 FAM178B GLMP ZPBP GREM1 LRRC59 ERF MAGEB2 LZTS2 ASS1 LOXL2
GALNT2 LRFN4 OR51B4 SLC12A4 EIF4G1 PTH NDUFB1P2 ADGRA2 PCBP2 SSX2 COL12A1 MAGEA6 NUP210 PLEKHH1 ZBTB45P2 ACKR4 MMP15 GAS6 ANKRD31 MEIOB LXN ITGB1 INPPL1 CDC42P1 TFE3
PRRX2 RP11-710M11.1 SDF4 PAMR1 TRIOBP DSCR8 MTA2 HIRA FBLN5 CITED2 ISLR JCAD CFAP251 RAB3IL1 FLNA CHGA CDC45 HDLBP GCN1 CTCFL COL4A2 SMAD3 SEC61A1 RCN3 TRIP6
IGFBP6 LCA5L LMOD1 LMNA RTEL1 CPNE7 LAMC1 CCN1 HS3ST1 GCM2 OCRL PCOLCE UNC5B PRRC2A ECEL1 NDST1 PCNX3 OR51B5 WFIKKN2 MXRA8 LDLR UBAP2L MTCL1 ARHGEF10 CHEK2P2
GAS2L1P2 AC004381.8 NR5A2 RP11-354K4.1 L3MBTL2 DENND2B ANTXR1 VCAN COL6A1 EDAR AKT1S1 GOLGA2 SUPT6H NOC2L KCTD15 MRO GAGE2A ATAD3A CPZ MFN1 ZNF358 PIGUP1 CHTF18 ACSM3 FST
EEF1E1P1 COG8 GLYATL1P4 AHRR PTPN14 GRIN2D MAGEB1 CRIM1 SOD1P3 HYOU1 SOX17 NPY4R2 LY6K RTEL1-TNFRSF6B SH3PXD2A LGALS3BP SULT6B1 HBBP1 RP11-403I13.4 PXDN RP3-417G15.1 SSTR1 MYO1C SUPT20HL1 NFIC
